Lung_Kobayashi06_320genes
Homo sapiens, GeneSigDB

Supplementary Table 2. Downregulated genes by CL-387 785-treatment at 24h. The list of the top downregulated genes based on an analysis comparing CL-387 785 versus pooled  DMSO/gefitinib-treated samples at 24 h of treatment.

Tissue: Lung
Study organism: Human
Platform: affy_U133A
Source paper: PMID 17145885, SuppTable21

Genes (252):
MSH2, DBF4, TPX2, CDCA4, RFC2, STIL, ZWILCH, MYBL1, PNN, PRIM1, MIR106B, CENPM, ETV5, KIF15, CDC20, AXL, LMNB2, BIRC5, DCBLD2, ABCE1, PLK4, DUSP5, LMNB1, NEMP1, SMC4,
ORC6, POLE2, NOP56, PSRC1, TUBB, DUSP6, TFDP1, ETV1, FAM111A, H2AZ1, NUSAP1, NDC80, SLC20A1, SPDL1, RRM1, PHLDA2, GINS2, BARD1, HELLS, FANCI, CARD10, AURKB, RRM2, ASF1B, HNRNPDL,
CDCA3, TUBG1, DLGAP5, SRSF7, CX3CL1, DEPDC1, GINS1, ACOX2, MCM6, NCAPD3, NETO2, TK1, ENO2, MCM3, ECT2, DONSON, ZC3HAV1, CCNB1, BUB1B, PCNA, CDC6, KIF23, DHFR, SPHK1, CCNA2,
SNRPA1, MELK, PSMC3IP, HAT1, TIPIN, HMGB2, TRIP13, PKMYT1, TYMS, KIF11, MAD2L1, GPSM2, AURKA, KPNA2, ORC1, CKS2, PAICS, DUSP4, DSCC1, CDCA8, KIF2C, RRP15, ESPL1, GTSE1, EEF1E1,
NRG1, RACGAP1, SPRED2, H2AX, UNG, CDK1, FEN1, BRCA1, EXO1, TGFA, FAM86B1, SPAG5, ELL2, USP1, OASL, PRPS1, STEAP1, SLCO4A1, RFC3, ADORA2B, ITGA6, CCND3, SMC2, CDKN3, RP11-298C3.2,
ATAD2, CHAF1A, MYBL2, ODC1, TMEM158, MCM5, DKK1, FABP5P11, VRK1, CENPN, CDC42EP1, IL11, TNFRSF12A, NCAPG2, TNFRSF6B, GMNN, POLR2D, RFWD3, CENPU, POLA2, DSN1, TIMELESS, PBK, AREG, GINS3,
RAD51AP1, TEX30, E2F1, H4C3, TUBB4B, BLM, CCNF, GALNT10, POLR3K, PSAT1, MCM10, NUDT15, POLA1, SOX9, PIMREG, CDK2, CEP55, DTL, NT5E, SLC29A1, RFC5, PRC1, HAUS7, DUT, CMC2,
MET, IER3, CDC25A, EZH2, PLK1, KIF4A, RANGAP1, WWTR1, EXOSC8, CKS1B, TTK, PA2G4, NCAPH, ERCC6L, NOLC1, RAD51, TFPI2, TCN1, UCK2, DDX39A, TUBA1A, CCND1, SRM, PUS7, MCM4,
TOP2A, SHCBP1, RMI1, SPC25, TMPO, G0S2, NEK2, RFC4, HJURP, MAFF, PHLDA1, NCAPG, MCM7, CCNE2, SLC43A3, SNRPD1, HSPA14, FOSL1, NAA15, MKI67, MCM2, KIF14, ZWINT, CDC45, E2F8,
HMMR, MSH6, FAM216A, AC026271.3, UPP1, TUBB6, UBE2C, DNAJC9, HMGA2, CKLF, BUB1, RAD54B, CTPS1, PPIF, STC1, CSE1L, NME1-NME2, TUBB2A, GJB3, EREG, CDT1, NOC3L, CENPA, ASPM, TCOF1,
RNASEH2A, PARP2
